early endosome to Golgi transport
Rattus norvegicus, Gene Ontology annotations

The directed movement of substances from early endosomes to the Golgi.

Identifier: GO:0034498
Synonyms: PGE to Golgi transport; post-Golgi endosome to Golgi transport
Parent terms: is a retrograde transport, endosome to Golgi; is a Golgi vesicle transport
Aspect: biological process
Evidence codes: IBA biological aspect of ancestor; IEA electronic annotation; ISO sequence orthology

Genes annotated directly (1):
- Snx8 (sorting nexin 8): involved in, IBA; IEA; ISO

Genes annotated directly: involved in, IBA (4):
Trappc10, Trappc2b, Trappc2l, Trappc9

Genes annotated directly: involved in, IEA; ISO (4):
- Arl8b (ARF like GTPase 8B)
- Bltp3b (bridge-like lipid transfer protein family member 3B)
- Rufy1 (RUN and FYVE domain containing 1)
- Snx1 (sorting nexin 1)

Genes annotated directly: involved in, ISO (6):
Rab14, Rab4b, Stx5, Rab6a, Rbsn, Ehd3

Shown not to apply (2):
- Surf4 (surfeit 4): involved in, ISO
- Lman1 (lectin, mannose-binding, 1): involved in, ISO
